# dentinogenesis (GO:0097187)

Organism: Mus musculus
Source: miEAA, GO Annotations indirect mature

microRNAs (15):
- mmu-miR-320-3p
- mmu-miR-1970
- mmu-miR-1894-3p
- mmu-miR-1943-5p
- mmu-miR-599
- mmu-miR-875-3p
- mmu-miR-30b-5p
- mmu-miR-384-5p
- mmu-miR-30a-5p
- mmu-miR-224-5p
- mmu-miR-30d-5p
- mmu-miR-125b-2-3p
- mmu-miR-30e-5p
- mmu-miR-30c-5p
- mmu-miR-3470b
